s-adenosylmethionine-dependent methyltransferase activity
Homo sapiens, Harmonizome dataset GO Molecular Function Annotations 2015

Catalysis of the transfer of a methyl group from S-adenosyl-L-methionine to a substrate. (Gene Ontology, GO_0008757)

Link: http://amigo.geneontology.org/amigo/term/GO:0008757
Set type: molecular function

Genes (117):
WDR82, EMG1, SUV39H2, PRMT8, TRMT61B, SUV39H1, METTL15, KMT5C, METTL21C, EZH2, TPMT, NSUN2, EZH1, BHMT2, INMT, SAMTOR, METTL21A, PCMTD2, PRMT5, TFB1M, CAMKMT, TRMT2B, COQ5, METTL14, EEF2KMT,
PRDM8, SETDB1, METTL2B, CARM1, OCLN, DPH5, HNMT, PRDM7, SETD1B, LCMT1, ICMT, PRDM2, RRP8, PCMT1, TMT1B, GAMT, PRDM6, PRMT6, NSD1, KMT2D, COMT, KMT5B, PRMT3, VCPKMT, TRMT61A,
PNMT, TMT1A, FBL, CXXC1, SETD6, PRDM9, SETD2, NNMT, ASH2L, MEN1, KMT5A, CMTR2, SMYD2, RNMT, PCMTD1, METTL1, METTL16, ASMT, SETD3, NSD3, IRF4, DOT1L, TRMT5, NOP2, METTL3,
KMT2E, METTL25B, SMYD3, TRMT1L, AS3MT, RBBP5, ASH1L, EHMT2, DNMT3B, FBXO11, BHMT, KMT2C, DIMT1, TRDMT1, PEMT, SETD1A, CMTR1, METTL2A, LRTOMT, GNMT, COQ3, PRMT1, TRMT1, FTSJ3, DNMT3A,
WDR5, KMT2A, DNMT1, SETMAR, MTR, TFB2M, EHMT1, SETD7, MRM2, KMT2B, WDR4, NSD2, PRMT2, SETDB2, PRMT7, SMYD1, MEPCE
